# extracellular region (part 3 of 6)

Organism: Homo sapiens
Source: Gene Ontology annotations
Aspect: cellular component
Further genes annotated only to more specific terms: 1539
Evidence codes: EXP inferred from experiment; HDA high-throughput direct assay; IBA biological aspect of ancestor; IC inferred by curator; IDA direct assay; IEA electronic annotation; IGI genetic interaction; IMP mutant phenotype; IPI physical interaction; ISS sequence or structural similarity; NAS non-traceable author statement; TAS traceable author statement

The space external to the outermost structure of a cell. For cells without external protective or external encapsulating structures this refers to space outside of the plasma membrane. This term covers the host cell environment outside an intracellular parasite.

Genes annotated directly, continued:
- HRG: is active in, IBA | located in, NAS PMID:14718574; IDA PMID:18797515; HDA (part of saphenous vein) PMID:27068509; TAS; 1 more
- HSP90AB1: located in, IDA PMID:20599762; TAS; IEA
- HSPA1A: is active in, IDA PMID:17568691; IDA PMID:26183779 | located in, TAS; ISS; IEA
- HSPA8: located in, HDA (part of colostrum) PMID:16502470; TAS
- HSPB1: located in, HDA (part of secretion of lacrimal gland) PMID:22664934; HDA (part of secretion of lacrimal gland) PMID:23580065
- HSPB6: located in, IDA PMID:22427880; IEA
- HSPBP1: is active in, IDA PMID:16827227
- HSPD1: located in, IDA PMID:18229457
- HSPG2: located in, HDA (part of colostrum) PMID:16502470; HDA (part of ascending aorta) PMID:20551380; EXP PMID:25326458; HDA (part of saphenous vein) PMID:27068509; 3 more
- HSPH1: located in, TAS PMID:12952910; TAS
- HTN1: is active in, IBA | located in, IDA PMID:12711380; IDA PMID:3286634; NAS PMID:3286634; NAS PMID:8336540; 2 more
- HTN3 (histatin 3): is active in, IBA | located in, IDA PMID:12711380; EXP PMID:14966203; IDA PMID:3286634; NAS PMID:3286634; 3 more
- HTRA1: located in, EXP PMID:15208355; TAS PMID:9852107; TAS; IEA
- HYAL1 (hyaluronidase 1): located in, IDA PMID:17170110; IDA PMID:21695196; IDA PMID:9223416; IEA
- IAPP: is active in, IDA PMID:17374526; IBA | located in, TAS; IEA
- IBSP: located in, TAS; IEA; ISS
- ICAM1: is active in, IBA | located in, IDA PMID:9290466
- IDE (insulin degrading enzyme): located in, TAS (adjacent to microglial cell; part of cerebrospinal fluid) PMID:10684867; IDA (part of microglial cell) PMID:9830016; ISS (adjacent to microglial cell); IEA
- IFI30: located in, EXP PMID:10639150; EXP PMID:10852914; TAS PMID:3136170; IEA
- IFI35 (interferon induced protein 35): located in, IDA PMID:29038465; IEA
- IFNA13: located in, IEA; ISS
- IFNA2: is active in, IDA PMID:8082511; IBA | located in, EXP PMID:6159538; TAS; IEA
- IFNA7: is active in, IBA | located in, TAS PMID:2995168; TAS; IEA
- IFNAR2: located in, TAS PMID:7588638; EXP PMID:7759950; IDA PMID:7759950; EXP PMID:8181059; 1 more
- IFNB1: is active in, IDA PMID:21873635; IBA | located in, IDA PMID:31390091; EXP PMID:6157094; TAS; IEA
- IFNG: is active in, IDA PMID:16914093; IDA PMID:33706478; IBA | located in, IDA PMID:20041150; TAS; IEA
- IFNK: is active in, IBA | located in, IC PMID:11514542; IEA
- IFNL1: is active in, IBA | located in, IDA PMID:12483210; TAS; IEA
- IFNL4: is active in, IBA | located in, IDA PMID:23291588; IEA
- IGF1: is active in, IBA | located in, IDA PMID:11404306; NAS PMID:14718574; IDA PMID:17119061; IDA (produced by myoblast) PMID:25152160; 4 more
- IGF2: is active in, IBA | located in, EXP PMID:16040806; TAS; IEA
- IGFALS (insulin like growth factor binding protein acid labile subunit): located in, TAS PMID:1384485; NAS PMID:14718574; TAS; IEA
- IGFBP1: is active in, IBA | located in, TAS PMID:2454104; EXP PMID:38246959; TAS; IEA
- IGFBP2: is active in, IBA | located in, IDA PMID:15694994; EXP PMID:22869525; EXP PMID:34035374; EXP PMID:38796567; 3 more
- IGFBP3 (insulin like growth factor binding protein 3): is active in, IBA | located in, NAS PMID:14718574; IDA PMID:17119061; TAS; IEA
- IGFBP5: is active in, IC PMID:36949068; IBA | located in, NAS PMID:14718574; EXP PMID:18930415; EXP PMID:20345844; TAS; 1 more
- IGFBP7: is active in, IC PMID:38218180; IBA | located in, HDA (part of ascending aorta) PMID:20551380; HDA (part of saphenous vein) PMID:27068509; TAS; IEA
- IGFBPL1: is active in, IBA | located in, IDA PMID:15845387; IEA
- IGFL1: is active in, IBA | located in, IDA PMID:21454693; IEA
- IGFL2: is active in, IBA | located in, IDA PMID:21454693; IEA
- IGFL3: is active in, IBA | located in, IDA PMID:21454693; IEA
- IGHA1: located in, HDA (part of colostrum) PMID:16502470; NAS PMID:20176268; NAS PMID:22158414; HDA (part of secretion of lacrimal gland) PMID:22664934; 4 more
- IGHA2 (immunoglobulin heavy constant alpha 2 (A2m marker)): located in, HDA (part of colostrum) PMID:16502470; NAS PMID:20176268; NAS PMID:22158414; HDA (part of secretion of lacrimal gland) PMID:22664934; 5 more
- IGHD: located in, NAS PMID:11282392; IEA
- IGHD1-1: located in, NAS PMID:20176268; NAS PMID:22158414; IEA
- IGHE: located in, IDA PMID:7544003; EXP PMID:7995941; IDA PMID:8114916; IDA PMID:8551243; 2 more
- IGHG1: located in, HDA (part of colostrum) PMID:16502470; NAS PMID:20176268; NAS PMID:22158414; HDA (part of secretion of lacrimal gland) PMID:23580065; 3 more
- IGHG2: located in, NAS PMID:20176268; NAS PMID:22158414; HDA (part of secretion of lacrimal gland) PMID:22664934; HDA (part of secretion of lacrimal gland) PMID:23580065; 3 more
- IGHG3: located in, NAS PMID:20176268; NAS PMID:22158414; HDA (part of secretion of lacrimal gland) PMID:22664934; HDA (part of secretion of lacrimal gland) PMID:23580065; 2 more
- IGHG4: located in, NAS PMID:20176268; NAS PMID:22158414; HDA (part of secretion of lacrimal gland) PMID:22664934; HDA (part of secretion of lacrimal gland) PMID:23580065; 2 more
- IGHJ1: located in, NAS PMID:20176268; NAS PMID:22158414; IEA
- IGHM: located in, HDA (part of colostrum) PMID:16502470; IDA (part of sputum) PMID:25645918; IEA
- IGHV1-18: located in, NAS PMID:20176268; NAS PMID:22158414; IEA
- IGHV1-2: located in, NAS PMID:20176268; NAS PMID:22158414; NAS PMID:2841108; NAS PMID:6815656; 2 more
- IGHV1-24: located in, NAS PMID:20176268; NAS PMID:22158414; IEA
- IGHV1-3: located in, NAS PMID:20176268; NAS PMID:22158414; IEA
- IGHV1-38-4: located in, NAS PMID:20176268; NAS PMID:22158414; IEA
- IGHV1-45: located in, NAS PMID:20176268; NAS PMID:22158414; IEA
- IGHV1-46: located in, NAS PMID:20176268; NAS PMID:22158414; NAS PMID:3084950; NAS PMID:6298778; 3 more
- IGHV1-58: located in, NAS PMID:20176268; NAS PMID:22158414; IEA
- IGHV1-69: located in, NAS PMID:20176268; NAS PMID:22158414; NAS PMID:5489771; NAS PMID:7028111; 2 more
- IGHV1-69-2: located in, NAS PMID:20176268; NAS PMID:22158414; IEA
- IGHV1-69D: located in, NAS PMID:20176268; NAS PMID:22158414; IEA
- IGHV1-8: located in, NAS PMID:20176268; NAS PMID:22158414; IEA
- IGHV2-26: located in, NAS PMID:20176268; NAS PMID:22158414; IEA
- IGHV2-5: located in, NAS PMID:20176268; NAS PMID:22158414; NAS PMID:5264153; NAS PMID:6780622; 2 more
- IGHV2-70: located in, NAS PMID:20176268; NAS PMID:22158414; NAS PMID:4742735; NAS PMID:5449120; 3 more
- IGHV2-70D: located in, NAS PMID:20176268; NAS PMID:22158414; IEA
- IGHV3-11: located in, NAS PMID:20176268; NAS PMID:22158414; NAS PMID:809331; TAS; 1 more
- IGHV3-13: located in, NAS PMID:20176268; NAS PMID:22158414; HDA (part of secretion of lacrimal gland) PMID:22664934; NAS PMID:65324; 2 more
- IGHV3-15: located in, NAS PMID:20176268; NAS PMID:22158414; IEA
- IGHV3-16: located in, NAS PMID:20176268; NAS PMID:22158414; IEA
- IGHV3-20: located in, NAS PMID:20176268; NAS PMID:22158414; IEA
- IGHV3-21: located in, NAS PMID:20176268; NAS PMID:22158414; IEA
- IGHV3-23: located in, NAS PMID:20176268; NAS PMID:22158414; HDA (part of secretion of lacrimal gland) PMID:22664934; NAS PMID:409716; 5 more
- IGHV3-30: located in, NAS PMID:107164; NAS PMID:20176268; NAS PMID:22158414; HDA (part of secretion of lacrimal gland) PMID:22664934; 5 more
- IGHV3-30-3: located in, NAS PMID:20176268; NAS PMID:22158414; IEA
- IGHV3-30-5: located in, NAS PMID:20176268; NAS PMID:22158414; IEA
- IGHV3-33: located in, NAS PMID:20176268; NAS PMID:22158414; NAS PMID:420800; NAS PMID:6884994; 2 more
- IGHV3-35: located in, NAS PMID:20176268; NAS PMID:22158414; IEA
- IGHV3-38: located in, NAS PMID:20176268; NAS PMID:22158414; IEA
- IGHV3-38-3: located in, NAS PMID:20176268; NAS PMID:22158414; IEA
- IGHV3-43 (immunoglobulin heavy variable 3-43): located in, NAS PMID:20176268; NAS PMID:22158414; IEA
- IGHV3-43D: located in, NAS PMID:20176268; NAS PMID:22158414; IEA
- IGHV3-48: located in, NAS PMID:20176268; NAS PMID:22158414; NAS PMID:6410398; TAS; 1 more
- IGHV3-49: located in, NAS PMID:20176268; NAS PMID:22158414; IEA
- IGHV3-53: located in, NAS PMID:20176268; NAS PMID:22158414; NAS PMID:416441; TAS; 1 more
- IGHV3-64: located in, NAS PMID:20176268; NAS PMID:22158414; IEA
- IGHV3-64D: located in, NAS PMID:20176268; NAS PMID:22158414; IEA
- IGHV3-66: located in, NAS PMID:20176268; NAS PMID:22158414; IEA
- IGHV3-7: located in, NAS PMID:20176268; NAS PMID:22158414; NAS PMID:4522793; NAS PMID:4803843; 3 more
- IGHV3-72 (immunoglobulin heavy variable 3-72): located in, NAS PMID:20176268; NAS PMID:22158414; IEA
- IGHV3-73: located in, NAS PMID:20176268; NAS PMID:22158414; IEA
- IGHV3-74: located in, NAS PMID:20176268; NAS PMID:22158414; IEA
- IGHV3-9: located in, NAS PMID:114209; NAS PMID:20176268; NAS PMID:22158414; TAS; 1 more
- IGHV4-28: located in, NAS PMID:20176268; NAS PMID:22158414; IEA
- IGHV4-30-2: located in, NAS PMID:20176268; NAS PMID:22158414; IEA
- IGHV4-30-4: located in, NAS PMID:20176268; NAS PMID:22158414; IEA
- IGHV4-31 (immunoglobulin heavy variable 4-31): located in, NAS PMID:20176268; NAS PMID:22158414; IEA
- IGHV4-34: located in, NAS PMID:20176268; NAS PMID:22158414; NAS PMID:3922855; TAS; 1 more
- IGHV4-38-2: located in, NAS PMID:20176268; NAS PMID:22158414; IEA
- IGHV4-39: located in, NAS PMID:20176268; NAS PMID:22158414; NAS PMID:6806818; TAS; 1 more
- IGHV4-4: located in, NAS PMID:20176268; NAS PMID:22158414; IEA
- IGHV4-59: located in, NAS PMID:20176268; NAS PMID:22158414; NAS PMID:407927; TAS; 1 more
- IGHV4-61: located in, NAS PMID:20176268; NAS PMID:22158414; IEA
- IGHV5-10-1: located in, NAS PMID:20176268; NAS PMID:22158414; IEA
- IGHV5-51: located in, NAS PMID:20176268; NAS PMID:22158414; IEA
- IGHV6-1: located in, NAS PMID:20176268; NAS PMID:22158414; IEA
- IGHV7-4-1: located in, NAS PMID:20176268; NAS PMID:22158414; IEA
- IGHV7-81: located in, NAS PMID:20176268; NAS PMID:22158414; IEA
- IGHV8-51-1: located in, NAS PMID:20176268; NAS PMID:22158414; IEA
- IGKC: located in, HDA (part of colostrum) PMID:16502470; NAS PMID:20176268; NAS PMID:22158414; HDA (part of secretion of lacrimal gland) PMID:22664934; 3 more
- IGKJ1: located in, NAS PMID:20176268; NAS PMID:22158414; IEA
- IGKV1-12: located in, NAS PMID:20176268; NAS PMID:22158414; TAS; IEA
- IGKV1-13: located in, NAS PMID:20176268; NAS PMID:22158414; IEA
- IGKV1-16 (immunoglobulin kappa variable 1-16): located in, NAS PMID:20176268; NAS PMID:22158414; NAS PMID:3083240; TAS; 1 more
- IGKV1-17: located in, NAS PMID:20176268; NAS PMID:22158414; NAS PMID:4215718; NAS PMID:6410398; 2 more
- IGKV1-27 (immunoglobulin kappa variable 1-27): located in, NAS PMID:20176268; NAS PMID:22158414; IEA
- IGKV1-33: located in, NAS PMID:20176268; NAS PMID:22158414; NAS PMID:5028201; NAS PMID:818073; 2 more
- IGKV1-37: located in, NAS PMID:20176268; NAS PMID:22158414; IEA
- IGKV1-39 (immunoglobulin kappa variable 1-39): located in, NAS PMID:20176268; NAS PMID:22158414; NAS PMID:4097974; NAS PMID:5124396; 5 more
- IGKV1-5: located in, NAS PMID:112021; NAS PMID:20176268; NAS PMID:22158414; NAS PMID:4216454; 4 more
- IGKV1-6 (immunoglobulin kappa variable 1-6): located in, NAS PMID:20176268; NAS PMID:22158414; IEA
- IGKV1-8: located in, NAS PMID:20176268; NAS PMID:22158414; IEA
- IGKV1-9: located in, NAS PMID:20176268; NAS PMID:22158414; IEA
- IGKV1D-12 (immunoglobulin kappa variable 1D-12): located in, NAS PMID:20176268; NAS PMID:22158414; NAS PMID:6778806; TAS; 1 more
- IGKV1D-13 (immunoglobulin kappa variable 1D-13): located in, NAS PMID:20176268; NAS PMID:22158414; IEA
- IGKV1D-16: located in, NAS PMID:20176268; NAS PMID:22158414; NAS PMID:6779204; TAS; 1 more
- IGKV1D-17: located in, NAS PMID:20176268; NAS PMID:22158414; IEA
- IGKV1D-33: located in, NAS PMID:20176268; NAS PMID:22158414; NAS PMID:4435756; NAS PMID:4563064; 8 more
- IGKV1D-37: located in, NAS PMID:20176268; NAS PMID:22158414; IEA
- IGKV1D-39: located in, NAS PMID:20176268; NAS PMID:22158414; NAS PMID:6091049; TAS; 1 more
- IGKV1D-42: located in, NAS PMID:20176268; NAS PMID:22158414; IEA
- IGKV1D-43: located in, NAS PMID:20176268; NAS PMID:22158414; IEA
- IGKV1D-8: located in, NAS PMID:20176268; NAS PMID:22158414; IEA
- IGKV2-24: located in, NAS PMID:20176268; NAS PMID:22158414; IEA
- IGKV2-28: located in, NAS PMID:20176268; NAS PMID:22158414; TAS; IEA
- IGKV2-29: located in, NAS PMID:20176268; NAS PMID:22158414; TAS; IEA
- IGKV2-30: located in, NAS PMID:20176268; NAS PMID:22158414; NAS PMID:2997711; TAS; 1 more
- IGKV2-40 (immunoglobulin kappa variable 2-40): located in, NAS PMID:20176268; NAS PMID:22158414; IEA
- IGKV2D-24: located in, NAS PMID:20176268; NAS PMID:22158414; IEA
- IGKV2D-26: located in, NAS PMID:20176268; NAS PMID:22158414; IEA
- IGKV2D-28: located in, NAS PMID:20176268; NAS PMID:22158414; NAS PMID:4596149; NAS PMID:6325927; 3 more
- IGKV2D-29: located in, NAS PMID:20176268; NAS PMID:22158414; IEA
- IGKV2D-30: located in, NAS PMID:20176268; NAS PMID:22158414; TAS; IEA
- IGKV2D-40: located in, NAS PMID:20176268; NAS PMID:22158414; NAS PMID:5586923; TAS; 1 more
- IGKV3-11: located in, NAS PMID:20176268; NAS PMID:22158414; NAS PMID:6440122; TAS; 1 more
- IGKV3-15: located in, NAS PMID:20176268; NAS PMID:22158414; NAS PMID:3083417; NAS PMID:60899; 2 more
- IGKV3-20: located in, NAS PMID:20176268; NAS PMID:22158414; HDA (part of secretion of lacrimal gland) PMID:22664934; IDA (part of blood serum) PMID:23398317; 8 more
- IGKV3-7: located in, NAS PMID:20176268; NAS PMID:22158414; IEA
- IGKV3D-11: located in, NAS PMID:20176268; NAS PMID:22158414; IEA
- IGKV3D-15: located in, NAS PMID:20176268; NAS PMID:22158414; IEA
- IGKV3D-20: located in, NAS PMID:20176268; NAS PMID:22158414; TAS; IEA
- IGKV3D-7: located in, NAS PMID:20176268; NAS PMID:22158414; IEA
- IGKV4-1: located in, NAS PMID:20176268; NAS PMID:22158414; NAS PMID:2997712; NAS PMID:2997713; 3 more
- IGKV5-2: located in, NAS PMID:20176268; NAS PMID:22158414; NAS PMID:3925437; TAS; 1 more
- IGKV6-21: located in, NAS PMID:20176268; NAS PMID:22158414; IEA
- IGKV6D-21: located in, NAS PMID:20176268; NAS PMID:22158414; IEA
- IGKV6D-41: located in, NAS PMID:20176268; NAS PMID:22158414; IEA
- IGLC1: located in, HDA (part of colostrum) PMID:16502470; NAS PMID:20176268; NAS PMID:22158414; HDA (part of secretion of lacrimal gland) PMID:22664934; 3 more
- IGLC2: located in, NAS PMID:20176268; NAS PMID:22158414; HDA (part of secretion of lacrimal gland) PMID:22664934; HDA (part of secretion of lacrimal gland) PMID:23580065; 2 more
- IGLC3: located in, NAS PMID:20176268; NAS PMID:22158414; HDA (part of secretion of lacrimal gland) PMID:22664934; HDA (part of secretion of lacrimal gland) PMID:23580065; 2 more
- IGLC6: located in, NAS PMID:20176268; NAS PMID:22158414; HDA (part of secretion of lacrimal gland) PMID:23580065; TAS; 1 more
- IGLC7: located in, NAS PMID:20176268; NAS PMID:22158414; TAS; IEA
- IGLJ1: located in, NAS PMID:20176268; NAS PMID:22158414; IEA
- IGLL1: located in, EXP PMID:9419212; TAS; IEA
- IGLV1-36: located in, NAS PMID:20176268; NAS PMID:22158414; IEA
- IGLV1-40: located in, NAS PMID:20176268; NAS PMID:22158414; NAS PMID:4814727; TAS; 1 more
- IGLV1-44: located in, NAS PMID:20176268; NAS PMID:22158414; NAS PMID:2410269; NAS PMID:809332; 2 more
- IGLV1-47: located in, NAS PMID:20176268; NAS PMID:22158414; NAS PMID:5532227; NAS PMID:6407018; 2 more
- IGLV1-50: located in, NAS PMID:20176268; NAS PMID:22158414; IEA
- IGLV1-51: located in, NAS PMID:20176268; NAS PMID:22158414; NAS PMID:3929803; NAS PMID:4177823; 4 more
- IGLV10-54: located in, NAS PMID:20176268; NAS PMID:22158414; IEA
- IGLV11-55: located in, NAS PMID:20176268; NAS PMID:22158414; IEA
- IGLV2-11: located in, NAS PMID:102365; NAS PMID:113407; NAS PMID:118915; NAS PMID:20176268; 6 more
- IGLV2-14: located in, NAS PMID:20176268; NAS PMID:22158414; NAS PMID:3922791; NAS PMID:500108; 3 more
- IGLV2-18: located in, NAS PMID:20176268; NAS PMID:22158414; IEA
- IGLV2-23: located in, NAS PMID:20176268; NAS PMID:22158414; NAS PMID:5043326; TAS; 1 more
- IGLV2-33: located in, NAS PMID:20176268; NAS PMID:22158414; IEA
- IGLV2-8: located in, NAS PMID:20176268; NAS PMID:22158414; NAS PMID:4415202; NAS PMID:5532228; 2 more
- IGLV3-1: located in, NAS PMID:20176268; NAS PMID:22158414; NAS PMID:3103603; NAS PMID:4435717; 3 more
- IGLV3-10: located in, NAS PMID:20176268; NAS PMID:22158414; IEA
- IGLV3-12: located in, NAS PMID:20176268; NAS PMID:22158414; IEA
- IGLV3-16: located in, NAS PMID:20176268; NAS PMID:22158414; IEA
- IGLV3-19: located in, NAS PMID:20176268; NAS PMID:22158414; NAS PMID:4909564; TAS; 1 more
- IGLV3-21 (immunoglobulin lambda variable 3-21): located in, NAS PMID:10510403; NAS PMID:20176268; NAS PMID:22158414; NAS PMID:4452363; 3 more
- IGLV3-22: located in, NAS PMID:20176268; NAS PMID:22158414; IEA
- IGLV3-25: located in, NAS PMID:20176268; NAS PMID:22158414; NAS PMID:418804; TAS; 1 more
- IGLV3-27: located in, NAS PMID:20176268; NAS PMID:22158414; NAS PMID:5549568; TAS; 1 more
- IGLV3-32 (immunoglobulin lambda variable 3-32 (non-functional)): located in, NAS PMID:20176268; NAS PMID:22158414; IEA
- IGLV3-9 (immunoglobulin lambda variable 3-9): located in, NAS PMID:20176268; NAS PMID:22158414; IEA
- IGLV4-3: located in, NAS PMID:20176268; NAS PMID:22158414; IEA
- IGLV4-60: located in, NAS PMID:20176268; NAS PMID:22158414; IEA
- IGLV4-69: located in, NAS PMID:20176268; NAS PMID:22158414; IEA
- IGLV5-37: located in, NAS PMID:20176268; NAS PMID:22158414; IEA
- IGLV5-39 (immunoglobulin lambda variable 5-39): located in, NAS PMID:20176268; NAS PMID:22158414; IEA
- IGLV5-45 (immunoglobulin lambda variable 5-45): located in, NAS PMID:20176268; NAS PMID:22158414; IEA
- IGLV5-48: located in, NAS PMID:20176268; NAS PMID:22158414; IEA
- IGLV5-52: located in, NAS PMID:20176268; NAS PMID:22158414; IEA
- IGLV6-57: located in, NAS PMID:118171; NAS PMID:20176268; NAS PMID:22158414; NAS PMID:3923440; 4 more
- IGLV7-43: located in, NAS PMID:20176268; NAS PMID:22158414; NAS PMID:6091030; TAS; 1 more
- IGLV7-46 (immunoglobulin lambda variable 7-46): located in, NAS PMID:20176268; NAS PMID:22158414; IEA
- IGLV8-61: located in, NAS PMID:20176268; NAS PMID:22158414; IEA
- IGLV9-49: located in, NAS PMID:20176268; NAS PMID:22158414; IEA
- IGSF10: is active in, IBA | located in, IDA PMID:27137492; IEA
- IHH: is active in, IDA PMID:24342078; IBA | located in, EXP PMID:24342078; IDA PMID:24342078; IEA
- IL10: is active in, IDA PMID:24994464; IBA | located in, IDA PMID:10443688; IDA (part of blood serum) PMID:21323571; IPI PMID:33737461; TAS; 1 more
- IL11: is active in, IDA PMID:33397952 | located in, EXP PMID:1828438; EXP PMID:2145578; TAS; IEA
- IL11RA: located in, EXP PMID:26876177; IEA
- IL12A: is active in, IDA PMID:10899108 | located in, IDA PMID:16456693; EXP PMID:1674604; EXP PMID:9342359; TAS; 1 more
- IL12B: is active in, IDA PMID:7584494 | located in, TAS PMID:1673147; TAS; IEA
- IL13: is active in, IDA PMID:32497050; IBA | located in, IDA PMID:20041150; TAS; IEA; ISS PMID:16275384
- IL13RA2 (interleukin 13 receptor subunit alpha 2): located in, TAS PMID:9083087; TAS
- IL15: is active in, IDA PMID:9097905; IBA | located in, TAS PMID:10851076; NAS PMID:14718574; TAS; IEA
- IL16: located in, TAS PMID:9144227; TAS; IEA
- IL17A: is active in, IDA PMID:12297109; IDA PMID:22727489 | located in, EXP PMID:17763419; TAS PMID:7499828; EXP PMID:8676080; TAS; 1 more
- IL17C: located in, TAS PMID:10639155; TAS; IEA
- IL17D: located in, IDA PMID:12097364; IEA
- IL17F: located in, TAS; IEA; ISS
- IL17RA: located in, EXP PMID:24084331; IEA
- IL18: is active in, IDA PMID:37993712; IDA PMID:37993714; IBA | located in, TAS PMID:11598150; IDA (part of blood serum) PMID:21323571; EXP PMID:23955712; EXP PMID:32272059; 3 more
- IL18BP: is active in, IBA | located in, TAS PMID:10023777; EXP PMID:31213488; TAS; IEA
- IL19: is active in, IDA PMID:35479078; IBA | located in, NAS PMID:11196675; TAS; IEA
- IL1A: is active in, IBA | located in, IDA PMID:12746488; TAS PMID:1924307; EXP PMID:26439902; IMP PMID:3493774; 2 more
- IL1B: is active in, IDA PMID:33377178; IBA | located in, EXP PMID:11728343; IDA PMID:12483741; EXP PMID:15192144; NAS PMID:1919436; 5 more
- IL1RN: is active in, IBA | located in, IDA PMID:10443688; IDA PMID:12483741; IDA PMID:2137200; EXP PMID:32384874; 2 more
- IL2: is active in, IDA PMID:18273057; IBA | located in, TAS PMID:6608729; TAS; IEA
- IL20 (interleukin 20): is active in, IBA | located in, TAS PMID:11470428; EXP PMID:34403503; TAS; IEA
- IL21: located in, NAS PMID:11081504; TAS; IEA
- IL22: is active in, ISS (part of CD4-positive, alpha-beta T cell); IBA | located in, TAS; IEA
- IL22RA2: located in, NAS PMID:11390453; NAS PMID:11390454; TAS; IEA
- IL23A: is active in, IDA PMID:1673147 | located in, EXP PMID:11114383; TAS; IEA
- IL24: is active in, IBA | located in, EXP PMID:11706020; TAS; IEA
- IL26: is active in, IBA | located in, IDA PMID:18483078; NAS PMID:30809226; TAS; IEA
- IL27: is active in, IBA | located in, IPI PMID:35579417; TAS; ISS; IEA
- IL3: is active in, IDA PMID:35281014; IBA | located in, TAS; IEA; ISS
- IL31: is active in, IC PMID:15627637; IBA | located in, IDA PMID:21182835; TAS; IEA
- IL32: located in, TAS PMID:1729377; IEA
- IL33: is active in, IDA PMID:27830702; IBA; IEA | located in, EXP PMID:19465481; EXP PMID:35794369; TAS; IEA
- IL34 (interleukin 34): is active in, IBA | located in, IDA PMID:18467591; TAS; IEA
- IL36A: is active in, IBA | located in, NAS PMID:10625660; EXP PMID:32272059; TAS; IEA
- IL36B: is active in, IBA | located in, TAS PMID:10744718; EXP PMID:16646978; TAS; IEA
- IL36G: is active in, IBA | located in, EXP PMID:20870894; TAS; IEA
- IL36RN (interleukin 36 receptor antagonist): is active in, IBA | located in, EXP PMID:32272059; TAS; IEA
- IL37: is active in, IBA | located in, NAS PMID:10625660; TAS PMID:10744718; EXP PMID:11145836; EXP PMID:18390730; 4 more
- IL38: is active in, IBA | located in, EXP PMID:32272059; TAS; IEA
- IL4: is active in, IDA PMID:3279117 | located in, TAS PMID:11418631; TAS PMID:3016727; TAS; IEA
- IL40: located in, IDA PMID:28978694; IEA
- IL4I1: located in, IDA PMID:17356132; EXP PMID:28891065; IDA PMID:32818467; TAS; 1 more
- IL5: is active in, IDA PMID:33099778; IBA | located in, IDA PMID:20041150; EXP PMID:2653458; TAS PMID:3024129; TAS; 1 more
- IL5RA: located in, TAS PMID:1495999
- IL6: is active in, IDA (part of keratinocyte) PMID:27830702; IBA; ISS PMID:27893700 | located in, IDA PMID:10443688; EXP PMID:11080265; IDA PMID:16034137; IDA PMID:3023045; 2 more
- IL6R: is active in, IDA PMID:21990364 | located in, IDA PMID:12419823; IDA PMID:12748171; IDA PMID:15579373; IDA PMID:16034137; 3 more
- IL6ST: located in, EXP PMID:24629561; IDA PMID:8353278; TAS; IEA
- IL7: is active in, IBA | located in, IDA PMID:11418668; EXP PMID:25870237; TAS PMID:2643102; TAS; 1 more
- IL9: is active in, IDA PMID:33463482; IBA | located in, TAS; IEA
- IL9R: located in, TAS PMID:1376929; IEA
- ILF2: located in, HDA (part of saphenous vein) PMID:27068509; TAS
- ILF3: located in, HDA (part of saphenous vein) PMID:27068509
- INA: located in, HDA (part of secretion of lacrimal gland) PMID:22664934
- INHA: is active in, IBA | located in, TAS PMID:12456957; TAS PMID:3035540; TAS PMID:3267209; TAS; 2 more
- INHBA: is active in, IDA PMID:9712365; IBA | located in, EXP PMID:11279126; IDA PMID:12213882; TAS; IEA
- INHBB: is active in, IBA | located in, TAS PMID:3122219; TAS PMID:3754442; TAS; IEA
- INHBC: is active in, IBA | located in, TAS PMID:7826378; IEA
- INHBE: is active in, ISS; IBA | located in, IEA
- INS: is active in, IBA | located in, IDA PMID:36309486; IC PMID:7556975; IDA PMID:9667398; TAS; 1 more
- INSL3: is active in, IBA | located in, TAS PMID:8020942; TAS; IEA
- INSL4: located in, TAS PMID:8702754; IEA
- IRF2BPL: located in, HDA (part of secretion of lacrimal gland) PMID:22664934
- ISG15: located in, IDA PMID:22859821; IEA
- ITGAM: located in, IDA (part of sputum) PMID:25645918
- ITIH1: located in, NAS PMID:14718574; IEA
- ITIH2 (inter-alpha-trypsin inhibitor heavy chain 2): located in, NAS PMID:14718574; IEA
- ITIH3 (inter-alpha-trypsin inhibitor heavy chain 3): located in, NAS PMID:14718574; TAS; IEA
- ITIH4: located in, NAS PMID:14718574; TAS; IEA
- ITLN1: is active in, IBA | located in, EXP PMID:11313366; EXP PMID:16531507; TAS; IEA
- ITM2B: located in, EXP PMID:10526337; EXP PMID:14656991; EXP PMID:17965014; IDA PMID:18524908; 2 more
- JAG1 (jagged canonical Notch ligand 1): located in, NAS PMID:11427524
- JAM3 (junctional adhesion molecule 3): located in, IDA PMID:20592283; IEA
- JCHAIN: located in, NAS PMID:14718574; HDA (part of colostrum) PMID:16502470; HDA (part of secretion of lacrimal gland) PMID:22664934; IDA (part of blood serum) PMID:23398317; 5 more
- KARS1: located in, IDA PMID:15851690; IEA
- KAT2A: located in, HDA (part of secretion of lacrimal gland) PMID:22664934
- KATNIP: located in, HDA (part of secretion of lacrimal gland) PMID:22664934
- KDSR (3-ketodihydrosphingosine reductase): located in, TAS PMID:8417785
- KISS1: is active in, ISS; IBA | located in, EXP PMID:15020672; TAS; IEA
- KIT: located in, IDA PMID:14625290
- KL: located in, EXP PMID:10631108; TAS PMID:11792841; EXP PMID:15135068; TAS; 2 more
- KLHL17: located in, HDA (part of secretion of lacrimal gland) PMID:22664934
- KLHL34: located in, HDA (part of secretion of lacrimal gland) PMID:22664934
- KLK10: is active in, IBA | located in, TAS PMID:8764136; IEA
- KLK11: is active in, IBA | located in, HDA (part of colostrum) PMID:16502470; EXP PMID:36689511; IEA
- KLK12: is active in, IBA | located in, NAS PMID:21628462; TAS; IEA
- KLK13: is active in, IBA | located in, TAS PMID:10766816; TAS; IEA
- KLK14: is active in, IBA | located in, IDA PMID:15654974; IDA PMID:17110383; TAS; IEA
- KLK3: is active in, IBA | located in, NAS PMID:14718574; IDA (part of seminal fluid) PMID:8665956; TAS; IEA
- KLK4: is active in, IBA | located in, TAS PMID:10077646; IEA
- KLK5: is active in, IBA | located in, TAS PMID:10608802; IMP (part of keratinocyte; part of zone of skin) PMID:17012259; TAS; IEA
- KLK6: is active in, IBA | located in, IDA PMID:11668196; HDA (part of colostrum) PMID:16502470; IEA
- KLK7: is active in, IBA | located in, IMP (part of keratinocyte; part of zone of skin) PMID:17012259; TAS; IEA
- KLKB1 (kallikrein B1): is active in, IBA | located in, NAS PMID:14718574; IDA PMID:89876; TAS; IEA
- KNG1: is active in, IBA | located in, NAS PMID:14718574; HDA (part of colostrum) PMID:16502470; HDA (part of saphenous vein) PMID:27068509; IDA (part of urine) PMID:3488317; 2 more
- KRIT1: located in, HDA (part of secretion of lacrimal gland) PMID:22664934
- KRT1: located in, HDA (part of secretion of lacrimal gland) PMID:22664934; HDA (part of secretion of lacrimal gland) PMID:23580065; TAS
- KRT10: located in, HDA (part of secretion of lacrimal gland) PMID:23580065; IEA
- KRT2: located in, HDA (part of secretion of lacrimal gland) PMID:23580065
- KRT31: located in, HDA (part of secretion of lacrimal gland) PMID:23580065
- KRT33A: located in, HDA (part of secretion of lacrimal gland) PMID:23580065
- KRT33B (keratin 33B): located in, HDA (part of secretion of lacrimal gland) PMID:23580065
- KRT34: located in, HDA (part of secretion of lacrimal gland) PMID:23580065
- KRT35: located in, HDA (part of secretion of lacrimal gland) PMID:23580065
- KRT78: located in, HDA (part of secretion of lacrimal gland) PMID:22664934
- KRT81: located in, HDA (part of secretion of lacrimal gland) PMID:23580065
- KRT83: located in, HDA (part of secretion of lacrimal gland) PMID:23580065
- KRT85: located in, HDA (part of secretion of lacrimal gland) PMID:23580065
- KRT86: located in, HDA (part of secretion of lacrimal gland) PMID:23580065

Identifier: GO:0005576
Synonyms: extracellular
Parent terms: is a cellular anatomical structure
Child terms with annotated genes: external encapsulating structure (575); hyaluranon cable (2); synaptic cleft (29); extracellular organelle (2280); mucus layer (6); blood microparticle (146); perivitelline space (1); perisynaptic space (1); extracellular protein-containing complex (153)
